Organism: Homo sapiens
Source: miEAA, miRWalk GO mature

microRNAs (25):
hsa-let-7b-5p, hsa-miR-1-3p, hsa-miR-103a-3p, hsa-miR-107, hsa-miR-10b-5p, hsa-miR-124-3p, hsa-miR-125b-5p, hsa-miR-128-3p, hsa-miR-130a-3p, hsa-miR-135b-5p, hsa-miR-137-3p, hsa-miR-145-5p, hsa-miR-155-5p, hsa-miR-16-5p, hsa-miR-186-5p, hsa-miR-19b-1-5p, hsa-miR-21-5p, hsa-miR-222-3p, hsa-miR-25-3p, hsa-miR-30b-5p, hsa-miR-335-5p, hsa-miR-342-5p, hsa-miR-34a-5p, hsa-miR-615-3p, hsa-miR-98-5p

microRNA set: GO0048730 epidermis morphogenesis
